nuclease activity
Schizosaccharomyces pombe, Gene Ontology annotations

Catalysis of the cleavage of ester linkages within nucleic acids.

Identifier: GO:0004518
Parent terms: is a catalytic activity, acting on a nucleic acid
Child terms with annotated genes: endonuclease activity (68); exonuclease activity (43); DNA nuclease activity (28); RNA nuclease activity (66)
Aspect: molecular function
Evidence codes: IDA direct assay; IEA electronic annotation; IMP mutant phenotype; ISS sequence or structural similarity; TAS traceable author statement

Genes annotated directly (4):
- mre11 (Mre11 nuclease): enables, IDA PMID:22705791
- dna2 (DNA replication endonuclease-helicase Dna2): enables, IMP PMID:22682245
- cdb4 (peptidase family curved DNA-binding protein Cdb4): enables, TAS PMID:17188431
- ast1 (XP-G family protein ast1): enables, ISS

Genes annotated directly: enables, IEA (8):
apn2, exo1, fan1, mkt1, mpn1, rad13, rad2, SPOM_SPAC12G12.16C

Shown not to apply (1):
- chp1 (heterochromatin (HP1) family chromodomain protein Chp1): enables, IDA PMID:22081013

Further genes annotated to more specific terms (93):
ago1, caf1, cce1, ccr4, cdc20, cdc27, cdc6, cdm1, cob1-I1, cox1-I1b, cox1-I2b, cue2, dbr1, dcr1, dhp1, din1, dis3, dis32, eme1, eri1, exo2, exo5, ire1, las1, lcl3,
meu32, mlh1, mpp6, mrpl15, mrpl3, mtr4, mus81, nob1, nth1, pac1, pan2, pms1, pnu1, pog1, pop100, pop23, pop4, pop5, pop7, pop8, pso2, rad16, rad55, rcl1, rec12,
rex1, rex2, rex3, rex4, rmp1, rnh1, rnh201, rnh202, rnh203, rpl701, rpm1, rpp1, rpp21, rpp40, rpr2, rrp17, rrp42, rrp43, rrp45, rrp46, rrp6, sen2, sen34, sen54, slx1,
snd1, SPOM_SPAC11H11.03C, SPOM_SPAC1F12.06C, SPOM_SPAC824.03C, SPOM_SPBC17A3.08, SPOM_SPBC609.01, SPOM_SPBC9B6.11C, sts5, swi10, swt1, tfx1, tri1, trz1, trz2, utp23, utp24, uve1, ysh1
